Demyelinating microglial cell, Brain
Homo sapiens, CellMarker 2.0

Papers: Multiplexed imaging of immune cells in staged multiple sclerosis lesions by mass cytometry. eLife 2019 (PMID 31368890)
Tissue: Brain
Condition: normal

Marker genes (4):
- CD68 (CD68 molecule): experiment (PMID 31368890)
- HLA: experiment (PMID 31368890)
- PLP1 (proteolipid protein 1): reported as PLP; experiment (PMID 31368890)
- TMEM119 (transmembrane protein 119): experiment (PMID 31368890)
